Organism: Mus musculus
Source: MSigDB 2026.2.Mm, GO biological process

Members (160):
Aadac, Abcb1a, Abcb1b, Abcb6, Abcc1, Abcc2, Abcg2, Abcg3, Adal, Adh4, Adh5, Adk, Aifm2, Akr1a1, Akr7a5, Aldh1a1, Aldh1a7, Aldh2, Aldh3a1, Alox5ap, Ambp, Apoa4, Apoe, Apom, Aqp8,
Aqp9, Atox1, Atp7a, Atp7b, Cat, Ccs, Cd36, Ces2a, Ces2b, Ces2c, Ces2e, Ces2f, Ces2g, Ces2h, Clic1, Clybl, Cp, Cygb, Dhfr, Duox2, Epx, Esd, Fabp1, Fancc, Fbln5,
Gatd1, Gch1, Glo1, Gpx1, Gpx2, Gpx3, Gpx4, Gpx5, Gpx6, Gpx7, Gpx8, Gsr, Gsta1, Gsta2, Gsta3, Gsta5, Gstk1, Gstm5, Gstm7, Gsto1, Gsto2, Gstp1, Gstp2, Gstp3, Gstt1,
Gstt2, Gstz1, Hagh, Haghl, Hba-a1, Hbb-bh2, Hbb-bs, Lancl1, Lpo, Ltc4s, Mb, Mgst1, Mgst2, Mgst3, Mpo, Mt1, Mt2, Mt3, Mt4, Mtarc1, Mtarc2, Muc2, Nfe2l2, Nnt, Nos3,
Nqo1, Nxn, Oscp1, Park7, Pcsk1n, Pgp, Pim1, Pnkd, Prdx1, Prdx2, Prdx3, Prdx4, Prdx5, Prdx6, Prdx6b, Prkce, Prxl2a, Ptges, Ptgs1, Ptgs2, Pxdn, Rab29, Rab40b, Ralbp1, Rdh11,
Rdh12, Selenos, Selenot, Sesn1, Sesn2, Slc11a1, Slc17a3, Slc22a1, Slc22a18, Slc22a2, Slc22a3, Slc29a4, Slc30a1, Slc30a10, Slc30a3, Slc39a8, Slc47a1, Slc47a2, Sod1, Sod2, Sod3, Srxn1, Sucla2, Suclg1, Tpo,
Trp53inp1, Tst, Txn1, Txndc17, Txndc2, Txnrd1, Txnrd2, Txnrd3, Ubiad1, Upk3bl

Gene set: GOBP_DETOXIFICATION
detoxification
Exact source: GO:0098754
